Gene list: quality
Species: Homo sapiens
Database: Harmonizome dataset GeneRIF Biological Term Annotations
Set type: biological term
Association: gene-biological term associations from literature-supported statements describing functions of genes
Measurement: association by literature curation

Genes (216):
ADA, ADIPOQ, AFG3L2, AGTR1, ALB, AMFR, AMH, APOE, APP, AQP2, AR, ATG12, ATG5, ATM, ATP1B2, ATP6V0A2, ATR, AUP1, AZF1, BACE1, BAG6, BCAP31, BDNF, BMP15, BRCA1,
CACNA1G, CACNA1H, CALR, CASR, CCL11, CD34, CDH1, CDKN1A, CFTR, CHDH, CHEK1, CKB, CLOCK, CLU, COL1A1, COPG1, CRP, CRYGD, CYP19A1, CYP24A1, CYP2C9, CYP2E1, DCX, DDB1, DKC1,
DNAJB1, DNAJB12, DRD4, ECPAS, EDEM1, EEF1A2, EGFR, ENG, EPPIN, ERBB2, ERLEC1, ERP44, ESR1, EXTL2, F12, FAF1, FCRL5, FKBP10, FLT3, FLT3LG, FOXO1, GABRG2, GDF15, GDF9, GHR,
GHRHR, GHRL, GJB2, GNA11, GNAQ, GNB3, GPX3, GRIA1, GRP, GSTM1, HLA-G, HMGB1, HSPA1A, HSPA5, HSPH1, HTRA2, HTT, HUS1, IFNB1, IFNG, IGFBP1, IL4R, IL6, IL6R, IL7,
IL7R, INSL3, IRF1, ITGB5, KCNE1, KCNH2, KCNJ2, KCNQ1, KEAP1, KRAS, KRT16, KRT19, LEP, LEPR, LIF, LMAN1L, LMAN2, LRP6, LTA, MAN1B1, MAP1LC3B, MAPK1, MAPK14, MAPK3, MAPK8,
MBL2, MGMT, MIR146A, MIR182, MMP9, MTOR, MUC5B, NELFB, NF2, NFE2L2, NGB, NOS3, NR3C1, NXF1, OPRD1, OPRM1, OXT, PACRG, PAEP, PCSK7, PEMT, PER3, PHB1, PINK1, PLA2G2D,
PMP22, PMPCB, POLG, PON1, PON2, POSTN, PRDX2, PRKCSH, PRKN, PRM1, PRM2, PRNP, PROS1, PTGS2, PTH, PTPRG, RACK1, RAD1, RAD9A, RBBP6, RBX1, RETN, RHOA, RIOK1, RNASE3,
RO60, RUNX2, RYR2, SACS, SALL1, SEL1L, SERPINA1, SERPINF1, SFRP1, SGTA, SIRT1, SIRT3, SLC12A3, SLC2A4, SLC6A4, SMARCAL1, SMG1, SMUG1, SPATA18, SPN, SYVN1, TAPBP, TARDBP, TCF7L2, TGFB1,
TMX1, TNF, TNFRSF1A, TNFRSF1B, TP53, TPR, TRAF1, TSPY1, TTR, TXNL1, UBE3A, UPF1, USP8, VCP, VKORC1, VWF
